Organism: Homo sapiens
Source: ChEA3 tissue library, innate immunity
Content: genes co-expressed with the factor in samples of this tissue

Co-expressed genes (300):
ZNF426, ALG14, AFG2A, FAM221A, METTL8, ZNF490, SLC30A7, CA5A, RAD54L2, PCDHB1, SPINK9, PGBD4, KLRD1, CYP3A5, RPS6KA5, SAG, EFCAB11, ZNF829, AL023875.1, NPFFR1, GCNT3, SENP5, CYP1A2, TRIM72, SCRG1,
RP11-307A17.2, PGM5P2, TSPAN10, GDPGP1, TOGARAM2, ZNF26, ZNF268, MYLK3, SPP2, DEPDC4, OPRD1, PKD1L2, SLFN12L, HNRNPA1P54, CATSPERG, MIER1, SACK1F, ZNF100, ZNF850, MGAT4C, WFDC1, ZNF383, MOGAT3, PLPP2, ZNF665,
AC073065.3, KLB, NMD3, MGA, MCF2L2, RP11-111M22.2, GEMIN6, SLC35A3, AC008132.13, USHBP1, ZNF442, IRAK1BP1, CRX, PCBD2, MANSC1, CHST12, RASEF, MMS22L, GPLD1, CTD-2521M24.4, TCF23, ETFBKMT, RP5-994D16.11, HERC2P8, USP8,
GSTO2, CHST6, CRPPA, ZNF556, ABRAXAS1, FBXL18, MAB21L3, MARVELD2, ZNF169, HSD17B2, NEK5, LYPD5, FAM228B, TAF8, ZBTB25, NOS1, ZNF527, KCNE4, RAD51D, HTN1, TMEM212, YAF2, ZNF562, C4orf36, ACSBG1,
HERC2P5, H2BC26, FANCD2, RBM22P2, TMPRSS4, NANOG, ZBTB8B, SLC13A5, ASB3, COL28A1, ZNF280B, SCYL3, GYG2P1, DMAC2L, EXPH5, TRIM73, ZNF835, SLC3A1, SPATA6L, REXO1L1P, ZNF273, MRE11, KIR3DX1, ZNF716, SLC35G5,
MIA2, AP1S3, ZNF70, RHD, TRIML2, LYRM7, ZNF321P, LMOD3, GUSBP3, ELAPOR1, RP11-93O17.2, WTIP, SMAD2, CCDC122, RP11-229P13.2, KCNA7, MTO1, PLA2R1, LIPH, ZNF891, ZNF440, C2orf81, ADAMTSL3, CFAP97D1, NAALADL2,
WDR43, SLC35E3, CDH19, GABPB2, ZNF493, RP11-583F2.1, HLA-V, MRPS23, CFAP74, ZNF546, FAM107A, PPIAL4G, LRRC74B, RP11-44D5.1, ERBB3, ZNF99, CFAP92, SPATA17, FRK, C6orf132, GNRHR2, SLC26A4, RP11-451G4.2, GLIPR1L2, ZNF844,
OR9Q1, DCD, AC006509.7, AC156455.2, TMEM116, CCDC169, ARID5B, PLAG1, ATP1A4, BTBD9, CDKL5, TSSC2, C8orf34, PPM1K, AP4S1, ZYG11A, METTL21A, ADAM32, WDPCP, RP11-38O23.4, CIBAR1P2, SLC9A4, GJD2, CPEB1, ZIK1P1,
MARVELD3, GRM6, CFAP69, ZNF585B, ZC3H8, CYP4F8, PIGB, H4C15, ATAD3C, RP11-324H7.1, SIX3, GRAMD4P3, EFCAB12, PXMP4, HELB, POTEC, VSIG10, AC009060.1, C2CD3, TYRO3, RP11-15G8.1, GOLGA6L22, CFAP221, CTD-2062F14.2, ZNF788P,
SLC24A2, SULT1B1, SLC4A5, LRRC2, HOXB13, KCNJ6, SLC27A5, FBXO15, DENND2C, GSDMB, XRCC2, MINAR2, MS4A2, TRIM59, SCLY, ZBTB8A, SHOX, TFAP4, KIF6, SKINT1L, WDR31, SLC1A6, DLEU1, ZNF506, EYA1,
LCTL, AC004386.4, STMND1, RIC8B, INMT, ZNF431, SLC15A1, MPLKIP, HINFP, CEP76, HEPACAM, SCN2B, SLC25A45, EFCAB5, MECOM, CMB9-22P13.1, AC109486.1, TBC1D8B, NUGGC, AKR1B15, RP11-24B13.2, PCDHA5, EYS, TRIM58, RP11-154D6.2,
PUS7L, AC008914.1, RP5-1198O20.5, COL8A1, POU2AF1, PDE4C, CEP41, ABO, Z97634.3, HYKK, ZC3H11D, AC073333.1, U2AF1L4, CCNB3P1, SEC14L6, MC2R, KLK2, DNAJC22, ZNF121, STAP2, RP5-928E24.4, ASPA, FBXO48, LETM1, ZNF486

Transcription factor: ZNF765 (zinc finger protein 765)
